RXRA (retinoid X receptor alpha)
Homo sapiens, ChEA3 tissue library, brain

Content: genes co-expressed with the factor in samples of this tissue

Co-expressed genes (300):
BTBD2, TMEM259, USF2, SCAF1, FKBP8, PRRC2A, PLEKHM2, MTSS2, SBF1, ZNF358, NACC1, UPF1, ANAPC2, KHSRP, KIF1C, PALM, PPP1R12C, AGAP3, ZC3H7B, ARHGDIA, LRRC4B, CENPB, NSMF, LRP3, DGCR2,
OGFR, SCRIB, FGFR3, MLLT6, INTS1, EPHX1, CLUH, GRK2, ASPNAT, CD81, DVL1, MAFK, SH3GLB2, SEPTIN9, PPP6R1, TNK2, NUCB1, ITPK1, GIT1, PLEC, PTPA, NCOR2, CTXN1, MAP3K10, CLPTM1,
MEGF8, PRKCSH, SNRNP70, MIB2, SLC25A23, NHERF2, ATN1, TLE5, FOXO4, PKN1, PRR12, CIC, GAS2L1, ERF, GRINA, NDST1, GSK3A, ZNF385A, CLIP2, ITM2C, FASN, MT-ND1, FBRS, MT-ND3, PIP5K1C,
ARF3, NACC2, MINK1, DNAJB2, FXYD1, ARHGEF17, CASKIN1, S100A1, ABHD17A, CEP170B, U2AF2, IRF2BP1, PNPLA6, ABHD8, RHOB, B4GALNT4, PPP1R9B, KLHDC3, BRSK1, DGKZ, GNB1, MTCH1, NBL1, EEF2, PDZD4,
RAPGEF1, RPS6KA4, ACTN4, ITPKB, INF2, ADGRB2, HCN2, ARHGAP23, RALGDS, ACADVL, ST6GALNAC6, KIFC2, CERS1, DYNLL2, RAB11FIP3, SNPH, RAB1B, MBOAT7, SF1, LMF2, GIPC1, ATXN7L3, STMN3, USP20, FURIN,
BSG, SUN2, CRTC1, TNFSF12, SGSM2, FBXW5, UBXN6, GPC1, SEMA6B, CADM4, LLGL1, ZBTB47, SIRPA, MAPK11, AC255361.1, OLFM2, ACTR1B, PSD, SNTA1, MAPK8IP1, SKI, LY6E, SREBF2, FAM107A, NDRG1,
TBC1D9B, MAPK3, EPN1, LMTK3, BRSK2, CTSD, GNAS, ZMIZ2, MAP2K2, GDI1, ADAP1, RAB5C, PANX2, KLF16, AJM1, DPP7, GNB2, MLC1, CACNG7, SLC6A8, PRKAR1B, MAPK8IP3, ACAP3, EFHD2, NFIX,
FBXL16, MAZ, PLXNB1, KLC2, ZNF853, TFE3, AHCYL1, ARFGAP1, TOM1L2, ZBTB7B, UBALD1, ARHGEF25, CDC42BPB, PRKACA, NCS1, ARHGEF2, HDAC10, REXO1, CA11, SCRT1, DLG4, SYNPO, ILRUN, ADORA1, RASD1,
FASTK, HNRNPUL2, SMG5, NLGN2, TAOK2, NFE2L1, ELK1, CDC42EP4, TMEM240, PEA15, LAMP1, APOE, TSSK5P, TEF, ENHO, NR1D1, MGAT5B, TRIM47, NDRG2, TBKBP1, CNTFR, DMTN, TMEM132A, CAPNS1, IQSEC1,
PFKFB3, CIZ1, TNS2, ARF5, GDF1, SLC7A5, JPH3, FSCN1, B3GAT1, PFKL, ZBTB7A, RAPGEF3, FLOT1, U82695.9, ADGRL1, AP3D1, MGLL, PFKP, DTX3, LYNX1, COL16A1, HDAC5, TRIM28, HIP1R, SEPTIN5,
NYAP1, GPR162, NUMA1, MLLT1, EEF1A2, THRA, DAB2IP, EVI5L, NECTIN1, IQSEC2, CLSTN1, CNOT12, PSAP, GNA11, OBSL1, VSIR, CAPN1, SYN1, KCNAB2, PCDHGC3, TESK1, SRRM2, CPLX1, PBXIP1, TOLLIP,
ZER1, PER1, SHISA4, CAMTA2, KNDC1, DMPK, B4GAT1, PPFIA3, AP2A1, ABR, SLC25A22, MOB2, FZR1, RP11-958N24.1, CBX7, SLC22A17, KDM5C, LIMK1, RANGAP1, CTSZ, NOXA1, USP5, EIF4G1, PC, TTBK1
